CDH6
Homo sapiens, miEAA, NPInter mature

microRNAs (28):
hsa-miR-125b-2-3p, hsa-miR-137-3p, hsa-miR-18a-3p, hsa-miR-18b-3p, hsa-miR-302a-3p, hsa-miR-302b-3p, hsa-miR-302c-3p, hsa-miR-302d-3p, hsa-miR-302e, hsa-miR-3159, hsa-miR-3161, hsa-miR-372-3p, hsa-miR-373-3p, hsa-miR-4259, hsa-miR-4735-3p, hsa-miR-518a-3p, hsa-miR-519a-3p, hsa-miR-519b-3p, hsa-miR-519c-3p, hsa-miR-520a-3p, hsa-miR-520b-3p, hsa-miR-520c-3p, hsa-miR-520d-3p, hsa-miR-520e-3p, hsa-miR-527,
hsa-miR-541-3p, hsa-miR-576-3p, hsa-miR-624-3p
